Organism: Homo sapiens
Source: miEAA, GO Annotations indirect mature

microRNAs (124):
hsa-miR-106b-5p, hsa-miR-1252-3p, hsa-miR-128-3p, hsa-miR-1304-5p, hsa-miR-140-3p, hsa-miR-144-3p, hsa-miR-1468-3p, hsa-miR-155-5p, hsa-miR-16-5p, hsa-miR-17-5p, hsa-miR-186-5p, hsa-miR-188-3p, hsa-miR-1914-3p, hsa-miR-19a-3p, hsa-miR-19b-3p, hsa-miR-203a-3p, hsa-miR-20a-5p, hsa-miR-20b-5p, hsa-miR-216a-3p, hsa-miR-218-5p, hsa-miR-24-3p, hsa-miR-2467-5p, hsa-miR-27a-3p, hsa-miR-27b-3p, hsa-miR-299-3p,
hsa-miR-29a-3p, hsa-miR-29b-3p, hsa-miR-29c-3p, hsa-miR-30c-5p, hsa-miR-3153, hsa-miR-3160-3p, hsa-miR-3184-5p, hsa-miR-3188, hsa-miR-3190-3p, hsa-miR-3202, hsa-miR-329-3p, hsa-miR-335-3p, hsa-miR-3529-5p, hsa-miR-362-3p, hsa-miR-363-5p, hsa-miR-3649, hsa-miR-3660, hsa-miR-3681-3p, hsa-miR-379-5p, hsa-miR-3929, hsa-miR-3975, hsa-miR-412-3p, hsa-miR-423-5p, hsa-miR-4293, hsa-miR-4424,
hsa-miR-4428, hsa-miR-4433a-5p, hsa-miR-4451, hsa-miR-4478, hsa-miR-4487, hsa-miR-450a-1-3p, hsa-miR-4526, hsa-miR-4528, hsa-miR-4533, hsa-miR-4536-5p, hsa-miR-4645-3p, hsa-miR-4650-3p, hsa-miR-4651, hsa-miR-4668-5p, hsa-miR-4682, hsa-miR-4735-5p, hsa-miR-4796-3p, hsa-miR-484, hsa-miR-485-5p, hsa-miR-5093, hsa-miR-511-5p, hsa-miR-513a-5p, hsa-miR-5186, hsa-miR-5194, hsa-miR-519d-3p,
hsa-miR-548ac, hsa-miR-548ae-3p, hsa-miR-548ah-3p, hsa-miR-548aj-3p, hsa-miR-548aj-5p, hsa-miR-548am-3p, hsa-miR-548aq-3p, hsa-miR-548aw, hsa-miR-548bb-3p, hsa-miR-548d-3p, hsa-miR-548e-5p, hsa-miR-548f-5p, hsa-miR-548g-5p, hsa-miR-548h-3p, hsa-miR-548j-3p, hsa-miR-548x-3p, hsa-miR-548x-5p, hsa-miR-548z, hsa-miR-551b-5p, hsa-miR-558, hsa-miR-5588-3p, hsa-miR-589-3p, hsa-miR-6075, hsa-miR-608, hsa-miR-6508-5p,
hsa-miR-651-3p, hsa-miR-656-3p, hsa-miR-6733-5p, hsa-miR-6734-5p, hsa-miR-6738-5p, hsa-miR-6739-5p, hsa-miR-6740-3p, hsa-miR-6745, hsa-miR-6754-3p, hsa-miR-6765-5p, hsa-miR-6782-5p, hsa-miR-6832-5p, hsa-miR-6835-3p, hsa-miR-6837-3p, hsa-miR-6884-5p, hsa-miR-708-3p, hsa-miR-7156-3p, hsa-miR-7844-5p, hsa-miR-8066, hsa-miR-8067, hsa-miR-8077, hsa-miR-873-5p, hsa-miR-93-5p, hsa-miR-933

microRNA set: negative regulation of endoribonuclease activity (GO:0060702)
